RBSN
Homo sapiens, miEAA, miRTarBase mature

microRNAs (27):
hsa-miR-1321 hsa-miR-22-3p hsa-miR-222-3p hsa-miR-30b-5p hsa-miR-3160-3p hsa-miR-33a-5p hsa-miR-3689d hsa-miR-374a-5p hsa-miR-377-5p hsa-miR-423-3p hsa-miR-4487 hsa-miR-455-3p hsa-miR-4739 hsa-miR-4756-5p hsa-miR-558 hsa-miR-6086 hsa-miR-6134 hsa-miR-6499-3p hsa-miR-6516-5p hsa-miR-6799-5p hsa-miR-6808-5p hsa-miR-6851-5p hsa-miR-6880-5p hsa-miR-7-5p hsa-miR-7113-5p
hsa-miR-7847-3p hsa-miR-92a-3p
